Organism: Rattus norvegicus
Source: miEAA, GO Annotations indirect mature

microRNAs (3):
- rno-miR-26b-5p
- rno-miR-543-5p
- rno-miR-290

microRNA set: cellular response to epinephrine stimulus (GO:0071872)
